prenylcysteine catabolic process
Macaca mulatta, Gene Ontology annotations

The chemical reactions and pathways resulting in the breakdown of prenylcysteine, 3-methyl-2-buten-1-yl-cysteine, a derivative of the amino acid cysteine formed by the covalent addition of a prenyl residue.

Identifier: GO:0030328
Synonyms: prenylcysteine breakdown; prenylcysteine catabolism; prenylcysteine degradation
Parent terms: is a modified amino acid catabolic process
Aspect: biological process
Evidence codes: IEA electronic annotation

Genes annotated directly (2):
- PCYOX1 (prenylcysteine oxidase 1): involved in, IEA
- PCYOX1L (prenylcysteine oxidase 1 like): involved in, IEA
